thiosulfate transport (GO:0015709)
Homo sapiens, miEAA, GO Annotations indirect mature

microRNAs (16):
- hsa-miR-1-3p
- hsa-miR-193b-3p
- hsa-miR-222-3p
- hsa-miR-3176
- hsa-miR-3190-5p
- hsa-miR-3922-3p
- hsa-miR-4726-3p
- hsa-miR-4743-5p
- hsa-miR-548ae-3p
- hsa-miR-548ah-3p
- hsa-miR-548aj-3p
- hsa-miR-548am-3p
- hsa-miR-548aq-3p
- hsa-miR-548j-3p
- hsa-miR-548x-3p
- hsa-miR-5582-3p
